MIF
Homo sapiens, Harmonizome dataset NURSA Protein-Protein Interactions

macrophage migration inhibitory factor (glycosylation-inhibiting factor). This gene encodes a lymphokine involved in cell-mediated immunity, immunoregulation, and inflammation. It plays a role in the regulation of macrophage function in host defense through the suppression of anti-inflammatory effects of glucocorticoids. This lymphokine and the JAB1 protein form a complex in the cytosol near the peripheral plasma membrane, which may indicate an additional role in integrin signaling pathways. [provided by RefSeq, Jul 2008] (NCBI Entrez Gene Database, 4282)

Link: http://www.ncbi.nlm.nih.gov/gene/4282
Set type: interacting protein
Association: protein-protein associations by co-occurrence of proteins in complexes recovered using IP-MS
Measurement: protein complex by immuno-precipitation followed by mass spectrometry

Genes (2):
- H2BC3 (H2B clustered histone 3)
- ASAP2 (ArfGAP with SH3 domain, ankyrin repeat and PH domain 2)
